Wnt-protein binding (GO:0017147)
Homo sapiens, miEAA, GO Annotations indirect mature

microRNAs (463):
hsa-miR-374a-5p, hsa-miR-362-3p, hsa-miR-545-3p, hsa-miR-1306-5p, hsa-miR-6766-5p, hsa-miR-505-3p, hsa-miR-451a, hsa-miR-301b-3p, hsa-miR-5571-5p, hsa-miR-6124, hsa-miR-128-3p, hsa-miR-3190-5p, hsa-miR-6793-3p, hsa-miR-2467-3p, hsa-miR-92a-2-5p, hsa-miR-485-5p, hsa-miR-186-5p, hsa-miR-4516, hsa-miR-6804-3p, hsa-miR-6507-3p, hsa-miR-192-5p, hsa-miR-770-5p, hsa-miR-4677-5p, hsa-miR-363-5p, hsa-miR-2117,
hsa-miR-6890-3p, hsa-miR-6883-5p, hsa-miR-520h, hsa-miR-146b-5p, hsa-miR-30d-3p, hsa-miR-4763-3p, hsa-miR-4769-5p, hsa-miR-1251-5p, hsa-miR-29c-3p, hsa-miR-4735-5p, hsa-miR-5703, hsa-let-7e-5p, hsa-miR-3606-3p, hsa-miR-3662, hsa-miR-6869-5p, hsa-miR-664b-3p, hsa-miR-4700-5p, hsa-miR-765, hsa-miR-410-3p, hsa-miR-3151-5p, hsa-miR-105-5p, hsa-miR-129-5p, hsa-miR-30a-3p, hsa-miR-4500, hsa-miR-548x-5p,
hsa-miR-574-5p, hsa-miR-6825-5p, hsa-miR-4736, hsa-miR-145-5p, hsa-miR-8055, hsa-miR-194-5p, hsa-miR-5195-3p, hsa-miR-3611, hsa-miR-199a-5p, hsa-miR-1228-3p, hsa-miR-548g-5p, hsa-miR-4738-3p, hsa-miR-7850-5p, hsa-miR-4433a-5p, hsa-miR-2113, hsa-miR-6760-5p, hsa-miR-3664-3p, hsa-miR-922, hsa-miR-548t-3p, hsa-miR-4796-3p, hsa-miR-203a-5p, hsa-miR-376c-3p, hsa-miR-629-3p, hsa-miR-520c-3p, hsa-miR-302e,
hsa-miR-1910-5p, hsa-miR-6763-5p, hsa-miR-7161-3p, hsa-miR-6086, hsa-miR-4678, hsa-miR-656-3p, hsa-miR-4502, hsa-miR-8073, hsa-miR-373-5p, hsa-miR-4292, hsa-miR-514b-3p, hsa-miR-550a-5p, hsa-miR-3681-5p, hsa-miR-2276-3p, hsa-miR-6873-3p, hsa-miR-300, hsa-miR-3180-5p, hsa-miR-7-2-3p, hsa-miR-106a-5p, hsa-let-7d-5p, hsa-miR-934, hsa-miR-455-3p, hsa-miR-6736-3p, hsa-miR-27a-5p, hsa-miR-520a-5p,
hsa-miR-3609, hsa-miR-3672, hsa-miR-1910-3p, hsa-miR-1915-3p, hsa-miR-7159-5p, hsa-miR-3150a-3p, hsa-miR-6818-5p, hsa-miR-19b-3p, hsa-miR-140-5p, hsa-miR-216b-5p, hsa-miR-24-3p, hsa-miR-6878-5p, hsa-miR-107, hsa-miR-520e-3p, hsa-miR-3618, hsa-miR-6849-5p, hsa-miR-329-3p, hsa-miR-548az-5p, hsa-miR-1206, hsa-miR-548aa, hsa-miR-6785-5p, hsa-miR-519b-3p, hsa-miR-548as-3p, hsa-miR-4483, hsa-miR-4434,
hsa-miR-26a-5p, hsa-let-7g-5p, hsa-miR-302b-3p, hsa-miR-939-5p, hsa-miR-101-3p, hsa-miR-328-3p, hsa-let-7f-5p, hsa-miR-195-5p, hsa-miR-4768-5p, hsa-miR-1270, hsa-miR-30b-5p, hsa-miR-550b-2-5p, hsa-miR-15a-5p, hsa-miR-655-3p, hsa-miR-548aw, hsa-miR-6745, hsa-miR-4784, hsa-miR-98-5p, hsa-miR-16-1-3p, hsa-miR-147a, hsa-miR-548f-5p, hsa-miR-335-5p, hsa-miR-331-5p, hsa-miR-659-3p, hsa-miR-6758-5p,
hsa-miR-6844, hsa-miR-590-3p, hsa-miR-519d-3p, hsa-miR-4306, hsa-miR-373-3p, hsa-miR-106b-5p, hsa-miR-628-3p, hsa-miR-4279, hsa-miR-423-5p, hsa-miR-513c-3p, hsa-miR-323a-5p, hsa-miR-5692c, hsa-miR-374b-5p, hsa-miR-152-3p, hsa-miR-4263, hsa-miR-493-3p, hsa-miR-27b-3p, hsa-miR-375-3p, hsa-miR-132-3p, hsa-miR-4267, hsa-miR-130b-5p, hsa-miR-4666a-3p, hsa-miR-520a-3p, hsa-miR-148a-3p, hsa-miR-1252-5p,
hsa-let-7a-3p, hsa-miR-5582-3p, hsa-miR-126-3p, hsa-let-7i-5p, hsa-miR-5588-3p, hsa-miR-1238-3p, hsa-miR-216a-3p, hsa-miR-6516-5p, hsa-miR-146a-5p, hsa-miR-4453, hsa-miR-4753-3p, hsa-miR-29a-3p, hsa-miR-5583-5p, hsa-miR-424-5p, hsa-miR-8081, hsa-miR-514b-5p, hsa-miR-744-5p, hsa-miR-2278, hsa-miR-2909, hsa-miR-369-3p, hsa-miR-4726-3p, hsa-miR-6730-5p, hsa-miR-208a-5p, hsa-miR-7852-3p, hsa-miR-6780a-3p,
hsa-miR-221-5p, hsa-miR-377-5p, hsa-miR-3187-3p, hsa-miR-6732-3p, hsa-miR-6864-3p, hsa-miR-6721-5p, hsa-miR-6856-5p, hsa-miR-138-1-3p, hsa-miR-296-3p, hsa-miR-190a-3p, hsa-miR-7853-5p, hsa-miR-183-5p, hsa-miR-4524b-3p, hsa-miR-8061, hsa-miR-4257, hsa-miR-16-5p, hsa-miR-31-5p, hsa-miR-1260b, hsa-miR-202-3p, hsa-miR-5692b, hsa-miR-579-3p, hsa-miR-6838-5p, hsa-miR-7156-5p, hsa-miR-212-3p, hsa-miR-7705,
hsa-miR-7150, hsa-miR-6791-5p, hsa-miR-3666, hsa-miR-515-5p, hsa-miR-20b-5p, hsa-miR-520b-3p, hsa-miR-935, hsa-miR-6134, hsa-miR-127-3p, hsa-miR-6807-5p, hsa-miR-6852-5p, hsa-miR-1250-3p, hsa-miR-3150b-3p, hsa-miR-411-3p, hsa-miR-504-5p, hsa-miR-5002-5p, hsa-miR-548aj-5p, hsa-miR-32-3p, hsa-miR-497-5p, hsa-miR-188-5p, hsa-miR-154-5p, hsa-miR-302c-3p, hsa-miR-124-3p, hsa-miR-7-1-3p, hsa-miR-3646,
hsa-miR-940, hsa-miR-6881-3p, hsa-miR-8070, hsa-miR-4425, hsa-miR-8062, hsa-miR-1827, hsa-miR-3176, hsa-miR-7111-3p, hsa-miR-4273, hsa-miR-371a-5p, hsa-miR-4728-5p, hsa-miR-224-3p, hsa-miR-7854-3p, hsa-miR-92b-3p, hsa-miR-665, hsa-miR-4667-5p, hsa-miR-4693-3p, hsa-miR-193b-3p, hsa-miR-6866-3p, hsa-miR-98-3p, hsa-miR-495-3p, hsa-miR-4711-3p, hsa-miR-4712-5p, hsa-miR-514a-3p, hsa-miR-206,
hsa-miR-3065-5p, hsa-miR-5011-5p, hsa-miR-525-5p, hsa-miR-1252-3p, hsa-miR-29b-3p, hsa-miR-4683, hsa-miR-542-3p, hsa-miR-891b, hsa-miR-6826-5p, hsa-miR-6758-3p, hsa-miR-3937, hsa-miR-149-5p, hsa-miR-5092, hsa-miR-3147, hsa-miR-7154-5p, hsa-miR-374c-5p, hsa-miR-4701-5p, hsa-miR-1298-5p, hsa-miR-19a-3p, hsa-miR-6840-3p, hsa-miR-382-5p, hsa-miR-873-5p, hsa-let-7b-5p, hsa-miR-4276, hsa-miR-4695-5p,
hsa-miR-4458, hsa-miR-6833-3p, hsa-miR-5190, hsa-miR-582-3p, hsa-miR-873-3p, hsa-miR-6809-3p, hsa-miR-1277-5p, hsa-miR-301a-3p, hsa-miR-8485, hsa-miR-518a-5p, hsa-miR-1537-3p, hsa-miR-522-3p, hsa-miR-487b-5p, hsa-miR-4506, hsa-miR-7153-5p, hsa-miR-4435, hsa-miR-454-3p, hsa-miR-23a-3p, hsa-miR-4760-5p, hsa-miR-3124-3p, hsa-miR-1207-5p, hsa-miR-205-3p, hsa-miR-620, hsa-miR-550a-3-5p, hsa-miR-616-5p,
hsa-miR-92a-3p, hsa-miR-595, hsa-miR-6789-3p, hsa-miR-519a-3p, hsa-miR-548m, hsa-miR-6739-3p, hsa-miR-548ap-3p, hsa-miR-513a-3p, hsa-miR-153-5p, hsa-miR-1909-3p, hsa-miR-381-3p, hsa-miR-580-5p, hsa-miR-1271-3p, hsa-miR-526b-3p, hsa-miR-3129-3p, hsa-miR-21-5p, hsa-miR-7856-5p, hsa-miR-3529-3p, hsa-miR-942-5p, hsa-miR-6755-5p, hsa-miR-15b-5p, hsa-miR-335-3p, hsa-miR-526b-5p, hsa-miR-1468-3p, hsa-miR-6770-5p,
hsa-miR-203a-3p, hsa-miR-5583-3p, hsa-miR-4264, hsa-miR-221-3p, hsa-miR-520d-3p, hsa-miR-548s, hsa-miR-5094, hsa-miR-5585-3p, hsa-miR-7158-5p, hsa-miR-520g-3p, hsa-miR-211-5p, hsa-miR-5688, hsa-miR-4531, hsa-miR-576-5p, hsa-miR-142-3p, hsa-miR-302d-3p, hsa-miR-5696, hsa-miR-204-5p, hsa-miR-4291, hsa-miR-215-5p, hsa-miR-4670-3p, hsa-miR-6867-5p, hsa-miR-20b-3p, hsa-miR-486-3p, hsa-miR-1343-5p,
hsa-miR-651-3p, hsa-miR-10b-5p, hsa-miR-148b-3p, hsa-miR-4468, hsa-miR-6499-3p, hsa-miR-513c-5p, hsa-miR-2114-5p, hsa-miR-4639-5p, hsa-miR-8064, hsa-miR-208b-5p, hsa-miR-548t-5p, hsa-miR-3658, hsa-let-7f-1-3p, hsa-miR-4529-5p, hsa-let-7b-3p, hsa-miR-7977, hsa-miR-527, hsa-miR-10a-5p, hsa-miR-4797-3p, hsa-miR-103a-3p, hsa-miR-371b-5p, hsa-miR-4768-3p, hsa-miR-10a-3p, hsa-miR-4538, hsa-miR-6722-3p,
hsa-miR-17-5p, hsa-miR-5700, hsa-miR-548ah-5p, hsa-miR-27a-3p, hsa-miR-650, hsa-miR-181a-5p, hsa-miR-95-5p, hsa-miR-218-5p, hsa-miR-3675-3p, hsa-miR-372-5p, hsa-miR-4268, hsa-miR-337-3p, hsa-miR-3650, hsa-miR-7106-5p, hsa-miR-588, hsa-miR-149-3p, hsa-miR-6764-5p, hsa-miR-130b-3p, hsa-miR-4455, hsa-miR-4654, hsa-miR-379-3p, hsa-miR-3922-3p, hsa-miR-125b-1-3p, hsa-miR-8060, hsa-miR-125b-5p,
hsa-miR-3924, hsa-miR-30e-3p, hsa-miR-93-5p, hsa-miR-202-5p, hsa-miR-32-5p, hsa-miR-487a-5p, hsa-miR-4295, hsa-miR-6806-5p, hsa-miR-4433a-3p, hsa-miR-4644, hsa-miR-130a-3p, hsa-miR-5010-3p, hsa-miR-1304-3p, hsa-miR-6805-5p, hsa-miR-6838-3p, hsa-miR-302a-3p, hsa-miR-7-5p, hsa-miR-3175, hsa-let-7a-5p, hsa-miR-6756-5p, hsa-miR-3681-3p, hsa-miR-185-5p, hsa-miR-548c-3p, hsa-miR-600, hsa-miR-6511a-5p,
hsa-miR-1-3p, hsa-miR-26b-5p, hsa-let-7c-5p, hsa-miR-1293, hsa-miR-8089, hsa-miR-7109-3p, hsa-miR-3682-3p, hsa-miR-3612, hsa-miR-3138, hsa-miR-519c-3p, hsa-miR-20a-5p, hsa-miR-372-3p, hsa-miR-144-3p
